Organism: Gallus gallus
Source: Gene Ontology annotations
Aspect: biological process
Evidence codes: IBA biological aspect of ancestor; IEA electronic annotation; ISS sequence or structural similarity

Genes annotated directly (3):
- LAMA1 (laminin subunit alpha 1): involved in, IBA
- LAMA4 (laminin subunit alpha 4): involved in, IBA
- SYK (spleen associated tyrosine kinase): involved in, ISS

Genes annotated directly: involved in, IEA (7):
FOXN1, SERPINF2, COL4A1, THBS1, CYP1B1, EFNB2, LOX

Further genes annotated to more specific terms (152):
A0A1D5PL70, A0A8V0XN14, A0A8V0XY91, A0A8V0ZHG0, A0A8V0ZI40, ACKR3, ACVRL1, ADGRA2, ADGRG1, AGGF1, AMOT, AMOTL1, AMOTL2, ANGPT2, ANGPTL3, APOA1BP, APOLD1, ATP5B, ATVR1, BLOC1S6, BMP4, BMPR1A, BMPR2, BVES, C1GALT1,
CCM2, CCM2L, CCN3, CD34, CD93, CDH5, CFC1, CHRD, CLEC14A, COL18A1, DLL1, DLL4, E2F7, E2F8, EDN2, EGF, EGR3, EHD4, EIF2AK3, EMID1, ENG, EPGN, EPHB1, EPHB2, EPHB3,
ETS2, FBN1, FGFR2, FLT1, FLT4, FZD4, GATA2, GDF2, GJA5, GLMN, GNAI2, GPLD1, GPR15, GREM1, HAS2, HES1, HEY1, HOXA1, HOXA3, HOXB13, HOXB3, HPSE, IGFBP7, IL8L2, ITGA2B,
ITGAV, ITGB1, ITGB1BP1, JAG1, JAM3, JMJD6, KDR, LEPR, LOC107051159, LOXL2, LRP2, LRP5, MED1, MEIS1, MICALL1, MINAR2, MMRN2, MYH9, MYLK, NOG, NOTCH1, NOTCH2, NOX1, NPPC, NPR2,
NR4A1, NRCAM, NRP1, NRP2, NRXN1, NRXN3, OTU, PACSIN2, PANK2, PARVA, PAXIP1, PDGFRB, PGF, PKNOX1, PLXND1, PRCP, PRKX, PROX1, PTK2, PTK2B, PTPRB, RBPJ, RECK, RNASE6, RNF213,
ROBO1, RSFR, RSPO3, S1PR1, SAT1, SCG2, SEMA3E, SFRP2, SIRT1, SLC31A1, SLIT2, SOX17, SPRED1, SRF, STRA6, TBX2, TBX20, TCF21, TEK, TGFB2, TGFBI, THY1, TMEM201, VEGFA, VEGFC,
VEGFRKDRL, YWHAZ

GO term: blood vessel morphogenesis
The process in which the anatomical structures of blood vessels are generated and organized. The blood vessel is the vasculature carrying blood.
Identifier: GO:0048514
Parent terms: is a tube morphogenesis; part of blood vessel development
Child terms with annotated genes: angiogenesis (124); vasculogenesis (16); artery morphogenesis (23); venous blood vessel morphogenesis (4); coronary vasculature morphogenesis (6); retinal blood vessel morphogenesis (4); glomerulus vasculature morphogenesis (4); blood vessel lumenization (2)
